# mandible hypoplasia

Organism: Mus musculus (genes given as human orthologs)
Source: Harmonizome dataset MPO Gene-Phenotype Associations
Set type: phenotype
Association: gene-phenotype associations from phenotyping studies of knockout mice
Measurement: association by various assays depending on phenotype

Genes (23):
ACVR2A, ASXL1, CNBP, DLG1, ECE1, EDN1, EDNRA, EYA1, FGFRL1, FUZ, GPC3, GSC, HAND2, MKS1, NABP2, PRDM16, PRRX1, RPGRIP1L, SC5D, SMAD2, TCOF1, TMEM67, ZEB1

Link: http://www.informatics.jax.org/searches/Phat.cgi?id=MP:0000460
